DDT
Homo sapiens, Harmonizome dataset CTD Gene-Chemical Interactions

A chlorophenylethane that is 1,1,1-trichloro-2,2-diphenylethane substituted by additional chloro substituents at positions 4 of the phenyl substituents. It is a commonly used organochlorine insecticide. (Chemical Entities of Biological Interest Ontology, CHEBI_16130)

Link: http://ctdbase.org/detail.go?type=chem&acc=D003634
Set type: chemical
Association: gene-chemical associations by manual literature curation
Measurement: association by literature curation

Genes (72):
- CASP7 (caspase 7)
- CTNNB1 (catenin beta 1)
- MT2A (metallothionein 2A)
- CDK2 (cyclin dependent kinase 2)
- AR (androgen receptor)
- TGFB1 (transforming growth factor beta 1)
- NOTCH1 (notch receptor 1)
- CYP2B6 (cytochrome P450 family 2 subfamily B member 6)
- SHBG (sex hormone binding globulin)
- TP53 (tumor protein p53)
- CDKN2A (cyclin dependent kinase inhibitor 2A)
- CYP3A4 (cytochrome P450 family 3 subfamily A member 4)
- ELK1 (ETS transcription factor ELK1)
- GRB2 (growth factor receptor bound protein 2)
- STAT3 (signal transducer and activator of transcription 3)
- GGT1 (gamma-glutamyltransferase 1)
- CCND1 (cyclin D1)
- MAPK14 (mitogen-activated protein kinase 14)
- MAPK3 (mitogen-activated protein kinase 3)
- GJB1 (gap junction protein beta 1)
- ADRB2 (adrenoceptor beta 2)
- GPT (glutamic--pyruvic transaminase)
- ABCG2 (ATP binding cassette subfamily G member 2 (JR blood group))
- CDK4 (cyclin dependent kinase 4)
- G6PD (glucose-6-phosphate dehydrogenase)
- IL4 (interleukin 4)
- FOS (Fos proto-oncogene, AP-1 transcription factor subunit)
- VIM (vimentin)
- NFKB1 (nuclear factor kappa B subunit 1)
- E2F1 (E2F transcription factor 1)
- MAP2K6 (mitogen-activated protein kinase kinase 6)
- MAPK9 (mitogen-activated protein kinase 9)
- MAPK1 (mitogen-activated protein kinase 1)
- DNMT1 (DNA methyltransferase 1)
- MDM2 (MDM2 proto-oncogene)
- NR1I2 (nuclear receptor subfamily 1 group I member 2)
- FN1 (fibronectin 1)
- MAPK8 (mitogen-activated protein kinase 8)
- PPARGC1A (PPARG coactivator 1 alpha)
- CREB1 (cAMP responsive element binding protein 1)
- ERBB2 (erb-b2 receptor tyrosine kinase 2)
- CFTR (CF transmembrane conductance regulator)
- JUN (Jun proto-oncogene, AP-1 transcription factor subunit)
- MYC (MYC proto-oncogene, bHLH transcription factor)
- EGF (epidermal growth factor)
- ESR1 (estrogen receptor 1)
- ESR2 (estrogen receptor 2)
- PGR (progesterone receptor)
- RXRB (retinoid X receptor beta)
- TSHR (thyroid stimulating hormone receptor)
- FSHB (follicle stimulating hormone subunit beta)
- CDH1 (cadherin 1)
- CEBPA (CCAAT enhancer binding protein alpha)
- RB1 (RB transcriptional corepressor 1)
- GSK3B (glycogen synthase kinase 3 beta)
- CREBBP (CREB binding lysine acetyltransferase)
- JAK1 (Janus kinase 1)
- EPHX1 (epoxide hydrolase 1)
- FSHR (follicle stimulating hormone receptor)
- PPARG (peroxisome proliferator activated receptor gamma)
- SLC18A2 (solute carrier family 18 member A2)
- STAT1 (signal transducer and activator of transcription 1)
- IL2 (interleukin 2)
- ABCB1 (ATP binding cassette subfamily B member 1)
- CASP3 (caspase 3)
- NR1I3 (nuclear receptor subfamily 1 group I member 3)
- GJA1 (gap junction protein alpha 1)
- MET (MET proto-oncogene, receptor tyrosine kinase)
- GADD45B (growth arrest and DNA damage inducible beta)
- AHR (aryl hydrocarbon receptor)
- SOS1 (SOS Ras/Rac guanine nucleotide exchange factor 1)
- GPER1 (G protein-coupled estrogen receptor 1)
